TMCC1
Homo sapiens, miEAA, NPInter mature

microRNAs (43):
hsa-miR-376b-3p hsa-miR-4676-3p hsa-miR-424-5p hsa-miR-4429 hsa-miR-452-3p hsa-miR-320b hsa-miR-1261 hsa-miR-324-3p hsa-miR-3529-5p hsa-miR-195-3p hsa-miR-16-1-3p hsa-miR-376c-3p hsa-miR-26a-2-3p hsa-miR-379-3p hsa-miR-320d hsa-miR-204-3p hsa-miR-199b-5p hsa-miR-548x-3p hsa-miR-433-3p hsa-miR-659-3p hsa-miR-497-3p hsa-miR-15b-5p hsa-miR-376a-3p hsa-miR-221-3p hsa-miR-578
hsa-miR-135b-5p hsa-miR-320c hsa-miR-187-3p hsa-miR-640 hsa-miR-371a-3p hsa-miR-302c-3p hsa-miR-211-3p hsa-miR-626 hsa-miR-222-3p hsa-miR-503-3p hsa-miR-362-5p hsa-miR-3163 hsa-miR-103a-2-5p hsa-miR-338-3p hsa-miR-500b-5p hsa-miR-3169 hsa-miR-199a-5p hsa-miR-892c-3p
